Organism: Homo sapiens
Source: Gene Ontology annotations
Aspect: biological process
Evidence codes: IDA direct assay

Genes annotated directly (1):
- OXSM (3-oxoacyl-ACP synthase, mitochondrial): involved in, IDA PMID:15668256

Further genes annotated to more specific terms (2):
ACSS1, ACSS2

GO term: short-chain fatty acid biosynthetic process
The chemical reactions and pathways resulting in the formation of a short-chain fatty acid. A short-chain fatty acid has an aliphatic tail containing fewer than 6 carbons.
Identifier: GO:0051790
Synonyms: short chain fatty acid biosynthesis; short chain fatty acid biosynthetic process; short-chain fatty acid anabolism; short-chain fatty acid biosynthesis; short-chain fatty acid formation; short-chain fatty acid synthesis
Parent terms: is a fatty acid biosynthetic process; is a short-chain fatty acid metabolic process
Child terms with annotated genes: propionate biosynthetic process (2)
